Relations of Homo sapiens CRISP3 in curated interaction databases, through Pathway Commons

CRISP3 interacts with A1BG (BioGRID/HPRD) [PMID 15461460]; ADD2 (BioGRID) [PMID 33961781]; ADD3 (BioGRID) [PMID 33961781]; GPR152 (IntAct/BioGRID) [PMID 32296183]; HSPA1A (BioGRID) [PMID 32687490, 33961781]; HSPA1B (BioGRID) [PMID 32687490, 33961781]; HSPA7 (BioGRID) [PMID 32687490, 33961781]; MSMB (BioGRID) [PMID 35063506]; SLC2A8 (BioGRID) [PMID 33961781]; SPDL1 (BioGRID) [PMID 30258100].